GO term: precorrin-2 dehydrogenase activity
Species: Candida tropicalis MYA-3404
Database: Gene Ontology annotations
Description: Catalysis of the reaction: NAD+ + precorrin-2 = 2 H+ + NADH + sirohydrochlorin.
Identifier: GO:0043115
Synonyms: 1,3-dimethyluroporphyrinogen III dehydrogenase activity; dihydrosirohydrochlorin dehydrogenase activity
Parent terms: is a oxidoreductase activity, acting on the CH-CH group of donors, NAD or NADP as acceptor
Aspect: molecular function
Evidence codes: IEA electronic annotation

Genes annotated directly (2):
- MET1 (uroporphyrinogen-III C-methyltransferase): enables, IEA
- MET8 (bifunctional precorrin-2 dehydrogenase/sirohydrochlorin ferrochelatase): enables, IEA
